# Decreased Mitochondrial DNA Content MP:0011639

Organism: Mus musculus
Source: Enrichr library MGI Mammalian Phenotype Level 4 2024
Set type: genes associated with a phenotype
Resource: http://www.informatics.jax.org/

Genes (11):
- Dguok (deoxyguanosine kinase)
- Lonp1 (lon peptidase 1, mitochondrial)
- Mgme1 (mitochondrial genome maintenance exonuclease 1)
- Oma1 (OMA1 zinc metallopeptidase)
- Pdss2 (prenyl (solanesyl) diphosphate synthase, subunit 2)
- Polg2 (polymerase (DNA directed), gamma 2, accessory subunit)
- Ppargc1a (peroxisome proliferative activated receptor, gamma, coactivator 1 alpha)
- Rnaseh1 (ribonuclease H1)
- Sucla2 (succinate-Coenzyme A ligase, ADP-forming, beta subunit)
- Tfam (transcription factor A, mitochondrial)
- Tk2 (thymidine kinase 2, mitochondrial)
